Organism: Homo sapiens
Source: Enrichr library HuBMAP ASCTplusB augmented 2022
Set type: marker genes of a cell type
Resource: https://hubmapconsortium.github.io/ccf-asct-reporter/

Genes (101):
DENND2B CUTC SLC25A43 COPG1 RNF6 TNS2 SERPINB6 NR3C1 BTN3A3 PEAK1 TRIM3 IL6ST SRPX BECN1 TAF6 PIGG CLK2 L3HYPDH TRAM2 UHMK1 RIPK1 ACO1 GDI1 CAT SEC23A
SEC23IP CSGALNACT2 EPS8 BTN3A1 PAPSS2 GORAB AZI2 KDELR3 CCDC82 MBNL1 LPXN UAP1 ADGRE5 TTC14 CMBL HEBP1 CLK1 CASP7 SUCLG2 TGOLN2 WIPI1 ZC3HAV1 OAT WASHC4 MBTPS2
ACAD11 TOR1AIP1 RSRP1 TRAM1 SEC31A ATF6B DDX5 BCL2L2 CMPK1 SLC35G2 PARP3 NSF DDX60L IRF2 DOCK10 MIA3 CD27 HERC4 EZH1 TRAK2 ANKRD28 NBR1 MAT2A DNAJB4 SGCB
SAMD4A AMPD2 NSUN5P1 ATP8B2 PDE4DIP STAT3 FAM114A1 ABTB1 LYSMD3 NSMAF TBK1 ATF7 EPHX1 SYNE3 SH2B3 DYNC1LI2 COPA ENTPD5 ODF2 STAT2 ACCS PRKCA STK38 PTPN18 AGAP6
DCAF6

Gene set: Rod Bipolar cell - Eye
